IKBKE (inhibitor of nuclear factor kappa B kinase subunit epsilon)
Homo sapiens, KEA3, PhosphoSitePlus 2021 library

Content: substrates from PhosphoSitePlus

Substrates (22):
ASB8, IRF3, RIGI, AKT1, IKBKE, PBXIP1, RELA, YAP1, IRF1, FOXO3, ESR1, DDX3X, GSK3A, CDK2AP1, FAF1, NFATC1, TRAF2, PELI1, IRF7, XIAP, NFKBIA, FERMT2
